Disease: autosomal dominant nonsyndromic deafness 89
Species: Xenopus tropicalis
Database: Alliance of Genome Resources disease annotations
Description: An autosomal dominant nonsyndromic deafness that has material basis in heterozygous mutation in the ATOH1 gene on chromosome 4q22.
Identifier: DOID:0070612
Synonyms: ATOH1-RELATED CONDITION; Deafness, autosomal dominant 89; DFNA89; HEARING LOSS, AUTOSOMAL DOMINANT 89
Parent terms: is a autosomal dominant nonsyndromic deafness
Evidence codes: IEA electronic annotation

Associated genes (1):
- atoh1 (atonal bHLH transcription factor 1): implicated via orthology, IEA based on ATOH1 (Hsa)
